Leydig cell hypoplasia
Homo sapiens, Rat Genome Database disease ontology annotations

A pseudohermaphroditism that has material basis in homozygous or compound heterozygous mutation in the LHCGR gene on chromosome 2p16.3.

Identifier: DOID:0112259
Synonyms: 46,XY Disorder of Sex Development Due To LH Defects; 46,XY disorder of sex development due to LH resistance or LHB deficiency; 46,XY disorder of sex development due to luteinizing hormone resistance or luteinizing hormone beta subunit deficiency; 46,XY DSD due to LH resistance or LHB deficiency; 46,XY DSD due to luteinizing hormone resistance or luteinizing hormone beta subunit deficiency; Leydig Cell Agenesis
Parent terms: is a autosomal recessive disease; is a pseudohermaphroditism; is a 46, XY Disorders of Sex Development
Evidence codes: EXP inferred from experiment; IAGP association of genotype and phenotype

Genes annotated directly (1):
- LHCGR (luteinizing hormone/choriogonadotropin receptor): EXP from CTD PMID:7719343; IAGP from OMIM
